Leukotriene C4 Synthase Deficiency
Rattus norvegicus, Rat Genome Database disease ontology annotations

Identifier: DOID:9002023
Synonyms: HYPOTONIA-FAILURE TO THRIVE-MICROCEPHALY SYNDROME; LTC4 Synthase Deficiency
Parent terms: is a inherited metabolic disorder
Evidence codes: ISO sequence orthology

Genes annotated directly (1):
- Ltc4s (leukotriene C4 synthase): ISO from CTD; ISO from OMIM
